GO term: U6 snRNP
Species: Arabidopsis thaliana
Database: Gene Ontology annotations
Description: A ribonucleoprotein complex that contains small nuclear RNA U6, the Lsm2-8 heptameric ring complex, as well as several proteins that are unique to the U6 snRNP, most of which remain associated with the U6 snRNA both while the U6 snRNP is free or assembled into the U4/U6 snRNP or into a series of spliceosomal complexes.
Identifier: GO:0005688
Synonyms: snRNP U6
Parent terms: is a spliceosomal snRNP complex
Aspect: cellular component
Evidence codes: IBA biological aspect of ancestor; IEA electronic annotation

Genes annotated directly (2):
- LSM8 (Small nuclear ribonucleoprotein family protein): part of, IEA; IBA
- U6-29 (ncRNA): part of, IEA

Genes annotated directly: part of, IBA (6):
- emb1644 (Small nuclear ribonucleoprotein family protein)
- EMB2816 (Small nuclear ribonucleoprotein family protein)
- LSM2 (Small nuclear ribonucleoprotein family protein)
- LSM6A (Small nuclear ribonucleoprotein family protein)
- LSM6B (Small nuclear ribonucleoprotein family protein)
- SAD1 (Small nuclear ribonucleoprotein family protein)
